# regulation of epithelial cell proliferation

Organism: Homo sapiens
Source: Harmonizome dataset GO Biological Process Annotations 2023
Set type: biological process
Association: gene-biological process associations from curated gene annotations
Measurement: association by literature curation

Any process that modulates the frequency, rate or extent of epithelial cell proliferation. (Gene Ontology, GO_0050678)

Genes (92):
FGF16, SFRP2, EPB41L4B, EREG, CDK6, EPPK1, OSR2, TCF7L2, FGFR2, FUT1, DAB2IP, NME2, LAMC1, TGFB1, SOX9, LEP, MCC, NR4A1, PRKDC, CDKN1C, KRT4, HRAS, TIE1, SIX4, SOX2,
NOD2, HYAL1, SCN5A, BMP5, CDC73, SRSF6, MYC, CDKN2B, IL26, SFRP1, ZNF304, ACVRL1, AQP11, GPR15LG, HPN, RAB33B, SGPP2, NODAL, NR4A3, DUSP10, TGFA, LACRT, TBX1, NLRC3, LIMS1,
SCAND3, PKHD1, IGF1, MTSS1, RUNX3, ZFP36, BMP6, B2M, FGF10, ANGPT1, YAP1, FUT2, C5AR1, TINF2, MARVELD3, OXSR1, DEAF1, NR1D1, ZFP36L1, PRKD1, FGF9, EGFR, PEX2, GPX1, MAGED1,
GDF5, VEGFA, BAD, ERBB2, NKX3-1, GRN, UHRF1, EPGN, FGF7, LAMB1, FGF18, NME1, BMP4, NUPR1, TGFBR3, TGFB2, PAX2

Link: http://amigo.geneontology.org/amigo/term/GO_0050678
